Hemifacial hypertrophy
Homo sapiens, Human Phenotype Ontology gene annotations

Unilateral overgrowth of facial tissues, including muscles, bones and skin.

Identifier: HP:0005323
Synonyms: Enlargement of half of face; Facial hemihypertophy; Hemifacial enlargement; Hypertrophy of half of face; Increase in size of half of face; Overgrowth of half of face
Parent terms: is a Facial asymmetry

Genes with this phenotype in their diseases (1):
- PIK3CA (phosphatidylinositol-4,5-bisphosphate 3-kinase catalytic subunit alpha): Hemifacial Myohyperplasia (OMIM:606773, 5/5)
